ZNF221 (Homo sapiens): relations recorded in curated interaction databases

ZNF221 interacts with CDK11B (IntAct/BioGRID) [PMID 28514442]; DDX39A (BioGRID) [PMID 32393512]; H4C1 (BioGRID) [PMID 30804502]; H4C11 (BioGRID) [PMID 30804502]; H4C12 (BioGRID) [PMID 30804502]; H4C13 (BioGRID) [PMID 30804502]; H4C14 (BioGRID) [PMID 30804502]; H4C15 (BioGRID) [PMID 30804502]; H4C16 (BioGRID) [PMID 30804502]; H4C2 (BioGRID) [PMID 30804502]; H4C3 (BioGRID) [PMID 30804502]; H4C4 (BioGRID) [PMID 30804502]; H4C5 (BioGRID) [PMID 30804502]; H4C6 (BioGRID) [PMID 30804502]; H4C8 (BioGRID) [PMID 30804502]; H4C9 (BioGRID) [PMID 30804502]; HNF4A (BIND) [PMID 14988562]; KRTAP10-6 (IntAct/BioGRID) [PMID 32296183]; MAGEA8 (IntAct/BioGRID) [PMID 32296183]; MDFI (IntAct/BioGRID) [PMID 32296183]; MYC (BIND) [PMID 12808131]; VIRMA (BioGRID) [PMID 29507755]; ZNF225 (IntAct/BioGRID) [PMID 28514442, 33961781]; ZNF284 (IntAct/BioGRID) [PMID 28514442, 33961781].